# White-Sutton syndrome

Organism: Homo sapiens
Source: Alliance of Genome Resources disease annotations
Evidence codes: IAGP association of genotype and phenotype

An autosomal dominant intellectual developmental disorder that has material basis in an autosomal dominant mutation of the POGZ gene on chromosome 1q21.3.

Associated genes (1):
- POGZ (pogo transposable element derived with ZNF domain): implicated, IAGP

Identifier: DOID:0070067
Synonyms: autosomal dominant mental retardation 37; intellectual disability-microcephaly-strabismus-behavioral abnormalities syndrome; MRD37; POGZ-RELATED CONDITION; POGZ-related disorders; WHSUS
Parent terms: is a autosomal dominant intellectual developmental disorder; is a syndrome; is a Craniofacial Abnormalities
